Organism: Caenorhabditis elegans
Source: Gene Ontology annotations
Aspect: molecular function
Evidence codes: IEA electronic annotation

Genes annotated directly (1):
- slc-25A32 (Mitochondrial folate transporter/carrier): enables, IEA

Further genes annotated to more specific terms (12):
T09F3.2, pst-1, slc-25A51, ant-1.1, ant-1.3, R07E3.4, ant-1.4, ant-1.2, dif-1, pst-2, C47E12.2, F25B4.7

GO term: nucleotide transmembrane transporter activity
Enables the transfer of a nucleotide, any compound consisting of a nucleoside that is esterified with (ortho)phosphate, from one side of a membrane to the other.
Identifier: GO:0015215
Parent terms: is a organophosphate ester transmembrane transporter activity; is a nucleobase-containing compound transmembrane transporter activity
Child terms with annotated genes: purine nucleotide transmembrane transporter activity (11); pyrimidine nucleotide transmembrane transporter activity (1); FAD transmembrane transporter activity (1)
